Structure: eye (part 5 of 7)
Species: Mus musculus
Database: Alliance of Genome Resources curated wild-type expression
Identifier: EMAPA:16198
Parent terms: is a sensory organ; part of head; part of visual system
Child terms with annotated genes: optic sulcus (7); optic eminence (18); optic pit (22); optic vesicle (150); lens placode (72); eye mesenchyme (149); optic cup (267); optic stalk (143); lens pit (121); eye surface ectoderm (29); cornea (628); lens vesicle (271); perioptic mesenchyme (95); retina (4953); hyaloid cavity (72); optic chiasma (52); eyelid (197); lens (1170); extrinsic ocular pre-muscle mass (17); conjunctival sac (73); intrinsic ocular muscle (1); sclera (74); optic choroid (54); presumptive iris (19); eye gland (410); eye muscle (177); eye surface region (198); lacrimal gland bud (8); uvea (189); eye epithelium (1013); eye neural ectoderm (17); eye anterior segment (1530); eye posterior segment (4959); aqueous drainage system (1); canthus (1); eye chamber (22); corneo-scleral junction (3); lens primordium (336); eye vasculature (25)
Aspect: anatomical structure
Further genes annotated only to more specific terms: 3246

Genes expressed here, continued:
- Nme4: (TS23, RNA in situ) PMID:16082520
- Nme6: (TS28, knock-in reporter) PMID:24194600; (TS22, RNA in situ) PMID:14681479
- Nme7: (TS22, RNA in situ) PMID:14681479
- Nmnat2: (TS22, RNA in situ) PMID:14681479
- Nmral1: (TS28, knock-in reporter) PMID:24194600
- Nnat: (TS17, RNA in situ) PMID:7556909
- Nobox: (TS28, knock-in reporter) PMID:24194600
- Noc2l (NOC2 like nucleolar associated transcriptional repressor): (TS28, RT-PCR) PMID:16322561
- Nop10: (TS28, knock-in reporter) PMID:24194600
- Nop2: (TS19, RNA in situ) PMID:20059953; (TS19, RNA in situ) PMID:24146773
- Nop58: (TS28, RT-PCR) PMID:17540781
- Nos1: (TS28, RT-PCR)
- Nos2: (TS28, RT-PCR)
- Nos3: (TS28, RT-PCR)
- Notch1 (notch 1): (TS24, RNA in situ) PMID:1764995; (TS28, knock-in reporter) PMID:24194600; 4 more
- Notch2: (TS28, RT-PCR)
- Notch3: (TS21, RNA in situ) PMID:15882997; (TS28, RT-PCR); 1 more
- Notch4 (notch 4): (TS28, RT-PCR)
- Npnt: (TS22, RT-PCR) PMID:28345658; (TS24, RNA in situ) PMID:19449303; 1 more
- Npr2: (TS22, RNA in situ) PMID:14681479
- Npr3: (TS28, knock-in reporter) PMID:24194600
- Nptn: (TS28, knock-in reporter) PMID:24194600
- Nr0b1: (TS22, RNA in situ) PMID:14681479
- Nr1d2: (TS22, RNA in situ) PMID:14681479
- Nr1h4: (TS15, RNA in situ) PMID:24146773
- Nr2c2: (TS28, RT-PCR)
- Nr2e1 (nuclear receptor subfamily 2, group E, member 1): (TS15, RNA in situ) PMID:20059953; (TS22, RNA in situ) PMID:14681479; 2 more
- Nr2e3: (TS26, RT-PCR) PMID:12407160; (TS28, RT-PCR) PMID:12407160; 1 more
- Nr2f1: (TS28, knock-in reporter) PMID:24194600; (TS20, RNA in situ) PMID:19449303; 2 more
- Nr2f2: (TS22, RNA in situ) PMID:14681479; (TS17, RNA in situ) PMID:30786278; 2 more
- Nr2f6: (TS22, RNA in situ) PMID:14681479; (TS19, RNA in situ) PMID:20059953
- Nr3c1: (TS28, RT-PCR) PMID:30698747
- Nr6a1: (TS19, RNA in situ) PMID:40610405
- Nras: (TS21, RNA in situ) PMID:15558479; (TS19, RNA in situ) PMID:15558479
- Nrcam: (TS22, RNA in situ) PMID:14681479
- Nrg1: (TS14, RNA in situ) PMID:9342050; (TS13, RNA in situ) PMID:9342050
- Nrip1: (TS28, RT-PCR) PMID:12466854; (TS19, RNA in situ) PMID:20059953; 4 more
- Nrl: (TS27, RT-PCR) PMID:11468275; (TS28, RT-PCR) PMID:11468275; 2 more
- Nrn1: (TS28, RT-PCR) PMID:18265009
- Nrn1l: (TS28, knock-in reporter) PMID:24194600; (TS28, RT-PCR) PMID:18265009
- Nrsn1: (TS28, knock-in reporter) PMID:24194600
- Nrtn: (TS22, RNA in situ) PMID:14681479
- Nsd2: (TS22, RNA in situ) PMID:14681479
- Nsd3: (TS28, knock-in reporter) PMID:24194600
- Nsdhl: (TS22, RNA in situ) PMID:14681479; (TS28, northern) PMID:10369263
- Nsf: (TS28, knock-in reporter) PMID:24194600
- Nsg1: (TS28, knock-in reporter) PMID:24194600
- Nsun5: (TS28, knock-in reporter) PMID:24194600
- Nsun7: (TS28, knock-in reporter) PMID:24194600
- Nt5c: (TS28, knock-in reporter) PMID:24194600
- Nt5c2: (TS22, RNA in situ) PMID:14681479
- Nt5c3: (TS22, RNA in situ) PMID:14681479
- Nt5e (5' nucleotidase, ecto): (TS28, RT-PCR)
- Ntan1: (TS22, RNA in situ) PMID:14681479; (TS28, RT-PCR)
- Ntaq1 (N-terminal glutamine amidase 1): (TS28, knock-in reporter) PMID:24194600
- Ntf3: (TS22, RNA in situ) PMID:14681479; (TS17, knock-in reporter) PMID:8982156
- Ntm: (TS22, RNA in situ) PMID:14681479; (TS24, RNA in situ) PMID:34599206
- Ntmt1: (TS21, RNA in situ) PMID:39349721
- Ntmt2: (TS21, RNA in situ) PMID:39349721
- Ntrk3: (TS22, RNA in situ) PMID:14681479
- Ntsr1: (TS28, RT-PCR)
- Nub1: (TS28, knock-in reporter) PMID:24194600
- Nudc: (TS22, RNA in situ) PMID:14681479
- Nudt12: (TS19, RNA in situ) PMID:20059953
- Nudt14: (TS28, knock-in reporter) PMID:24194600
- Nudt2: (TS22, RNA in situ) PMID:14681479
- Nudt21: (TS22, RNA in situ) PMID:14681479
- Nuf2: (TS22, RNA in situ) PMID:14681479
- Nup37 (nucleoporin 37): (TS28, knock-in reporter) PMID:24194600
- Nupr1: (TS15, RNA in situ) PMID:20059953; (TS17, RNA in situ) PMID:20059953; 1 more
- Nxn: (TS20, knock-in reporter) PMID:24194600; (TS28, knock-in reporter) PMID:24194600
- Oat: (TS22, RNA in situ) PMID:14681479
- Oaz1: (TS28, RT-PCR)
- Ocln: (TS28, RT-PCR)
- Ocrl: (TS28, western) PMID:9593760
- Odc1: (TS28, knock-in reporter) PMID:24194600; (TS22, RNA in situ) PMID:14681479
- Ofcc1: (TS22, RNA in situ) PMID:19766735; (TS16, RNA in situ) PMID:19766735
- Ogdh: (TS22, RNA in situ) PMID:14681479
- Ogn: (TS28, knock-in reporter) PMID:24194600; (TS26, northern) PMID:11784073
- Ogt (O-linked N-acetylglucosamine (GlcNAc) transferase (UDP-N-acetylglucosamine:polypeptide-N-acetylglucosaminyl transferase)): (TS22, RNA in situ) PMID:14681479
- Oip5os1: (TS28, RT-PCR) PMID:29887379
- Olfm1: (TS27, RT-PCR) PMID:21228389; (TS24, RT-PCR) PMID:21228389; 3 more
- Olfm2: (TS26, RT-PCR) PMID:21228389; (TS21, RT-PCR) PMID:21228389; 3 more
- Olfm3: (TS21, RT-PCR) PMID:21228389; (TS27, RT-PCR) PMID:21228389; 3 more
- Olig1: (TS17, RNA in situ) PMID:10719888; (TS17, RNA in situ) PMID:20059953
- Olig2: (TS17, RNA in situ) PMID:10719888
- Omp: (TS28, RT-PCR)
- Onecut3: (TS22, RNA in situ) PMID:14681479
- Opa1 (OPA1, mitochondrial dynamin like GTPase): (TS24, immunohistochemistry) PMID:15161824
- Opa3: (TS28, RT-PCR) PMID:21613372
- Opcml: (TS21, RNA in situ) PMID:39349721
- Opn1mw (opsin 1 (cone pigments), medium-wave-sensitive (color blindness, deutan)): (TS28, northern) PMID:12407160; (TS28, RT-PCR) PMID:11468275; 3 more
- Opn1sw: (TS25, RT-PCR) PMID:17436273; (TS28, RT-PCR) PMID:11468275; 8 more
- Opn3: (TS21, RT-PCR) PMID:12573668; (TS20, RT-PCR) PMID:12573668; 5 more
- Opn4: (TS17, RT-PCR) PMID:12573668; (TS28, RT-PCR) PMID:12573668; 6 more
- Oprd1: (TS28, RT-PCR)
- Oprk1: (TS28, RT-PCR)
- Oprl1 (opioid receptor-like 1): (TS28, RT-PCR)
- Optn: (TS28, immunohistochemistry) PMID:15607428; (TS14, RNA in situ) PMID:15607428; 4 more
- Or52e19b (olfactory receptor family 52 subfamily E member 19B): (TS20, immunohistochemistry) PMID:26116001
- Orc2: (TS19, RNA in situ) PMID:20059953
- Os9: (TS22, RNA in situ) PMID:14681479
- Osr2: (TS27, RNA in situ) PMID:23872338; (TS17, RNA in situ) PMID:24146773; 7 more
- Ostf1: (TS28, knock-in reporter) PMID:28936620
- Otor: (TS22, RT-PCR) PMID:11161796
- Otub1: (TS28, knock-in reporter) PMID:24194600
- Otud4: (TS28, knock-in reporter) PMID:24194600
- Otud6b: (TS20, knock-in reporter) PMID:28343629
- Otx1: (TS20, RNA in situ) PMID:8101484; (TS20, RNA in situ) PMID:19449303; 7 more
- Otx2: (TS18, RNA in situ) PMID:15618518; (TS19, RNA in situ) PMID:12055180; 12 more
- Ovol1: (TS28, knock-in reporter) PMID:24194600; (TS15, RNA in situ) PMID:20059953
- P2ry1: (TS28, RT-PCR)
- P3h1: (TS28, RT-PCR) PMID:19652424; (TS28, knock-in reporter) PMID:24194600
- P3h2: (TS28, RT-PCR) PMID:19652424
- P3h3: (TS20, RNA in situ) PMID:18798549; (TS28, RT-PCR) PMID:19652424
- P3h4: (TS22, RNA in situ) PMID:14681479
- P4ha1: (TS27, RT-PCR) PMID:41999892; (TS28, RT-PCR) PMID:41999892; 1 more
- P4ha2: (TS28, RT-PCR) PMID:41999892; (TS27, RT-PCR) PMID:41999892
- P4ha3: (TS27, RT-PCR) PMID:41999892; (TS28, RT-PCR) PMID:41999892
- P4hb: (TS22, RNA in situ) PMID:14681479
- Pacsin2 (protein kinase C and casein kinase substrate in neurons 2): (TS28, knock-in reporter) PMID:24194600
- Pafah1b1: (TS22, RNA in situ) PMID:22522921; (TS22, RNA in situ) PMID:14681479
- Pafah1b2: (TS28, RT-PCR); (TS22, RNA in situ) PMID:14681479
- Pafah1b3: (TS22, RNA in situ) PMID:22522921; (TS22, RNA in situ) PMID:14681479; 1 more
- Paics: (TS22, RNA in situ) PMID:14681479
- Pak1: (TS22, RNA in situ) PMID:14681479
- Palb2: (TS28, knock-in reporter) PMID:24194600
- Palm: (TS17, immunohistochemistry) PMID:15969763
- Pank1: (TS22, RNA in situ) PMID:14681479
- Pank3: (TS22, RNA in situ) PMID:14681479; (TS28, knock-in reporter) PMID:24194600
- Panx1: (TS28, RT-PCR) PMID:31202927
- Panx2: (TS28, knock-in reporter) PMID:24194600; (TS28, RT-PCR) PMID:31202927
- Panx3: (TS28, RT-PCR) PMID:31202927
- Papola: (TS22, RNA in situ) PMID:14681479
- Paqr7: (TS28, knock-in reporter) PMID:24194600
- Pard3 (par-3 family cell polarity regulator): (TS28, knock-in reporter) PMID:24194600
- Pard6a: (TS28, knock-in reporter) PMID:24194600
- Parm1: (TS20, RNA in situ) PMID:22766399
- Parp16 (poly (ADP-ribose) polymerase family, member 16): (TS28, knock-in reporter) PMID:24194600
- Parp8: (TS28, knock-in reporter) PMID:24194600
- Parpbp: (TS28, knock-in reporter) PMID:24194600
- Parva (parvin, alpha): (TS22, RNA in situ) PMID:14681479
- Parvb: (TS22, RNA in situ) PMID:14681479
- Patj: (TS20, immunohistochemistry) PMID:25636444
- Patz1: (TS28, knock-in reporter) PMID:24194600; (TS22, RNA in situ) PMID:14681479
- Pawr: (TS26, immunohistochemistry) PMID:19801652; (TS20, immunohistochemistry) PMID:19801652; 2 more
- Pax2: (TS17, immunohistochemistry) PMID:24462371; (TS16, RNA in situ) PMID:27924807; 8 more
- Pax6: (TS12, RNA in situ) PMID:11493561; (TS21, RNA in situ) PMID:11641222; 40 more
- Pax7: (TS15, RNA in situ) PMID:20059953; (TS22, RNA in situ) PMID:14681479
- Pax8: (TS15, RNA in situ) PMID:20059953
- Paxbp1 (PAX3 and PAX7 binding protein 1): (TS28, RT-PCR) PMID:12466854; (TS22, RNA in situ) PMID:12466854; 2 more
- Pbk: (TS22, RNA in situ) PMID:14681479
- Pbld1: (TS22, RT-PCR) PMID:21441919
- Pbx1: (TS19, RNA in situ) PMID:20059953
- Pbx2: (TS17, RNA in situ) PMID:24146773; (TS17, RNA in situ) PMID:20059953; 4 more
- Pbx3: (TS28, knock-in reporter) PMID:24194600
- Pbx4: (TS19, RNA in situ) PMID:20059953
- Pcare: (TS28, RT-PCR) PMID:20398884; (TS22, RT-PCR) PMID:20398884; 1 more
- Pcbd1: (TS15, RNA in situ) PMID:20059953; (TS17, RNA in situ) PMID:20059953
- Pcbp3: (TS22, RNA in situ) PMID:12466854; (TS22, RNA in situ) PMID:14681479; 2 more
- Pccb: (TS28, knock-in reporter) PMID:24194600
- Pcdh17: (TS22, RNA in situ) PMID:14681479
- Pcdh9: (TS22, RNA in situ) PMID:14681479; (TS28, knock-in reporter) PMID:24194600
- Pcdha: (TS22, RNA in situ) PMID:14681479
- Pcdhg: (TS22, RNA in situ) PMID:14681479
- Pcgf1: (TS28, knock-in reporter) PMID:24194600
- Pcgf2: (TS28, knock-in reporter) PMID:24194600
- Pcgf6: (TS15, RNA in situ) PMID:20059953
- Pck2: (TS22, RNA in situ) PMID:14681479
- Pclaf: (TS17, RNA in situ) PMID:16815099
- Pcna: (TS27, RT-PCR) PMID:22714890; (TS23, RT-PCR) PMID:22714890; 8 more
- Pcnt: (TS17, RNA in situ) PMID:12466854; (TS28, RT-PCR) PMID:12466854; 1 more
- Pcnx3: (TS28, knock-in reporter) PMID:24194600
- Pcp4 (Purkinje cell protein 4): (TS25, RNA in situ) PMID:12609609; (TS28, RT-PCR) PMID:12466854; 1 more
- Pcsk1n: (TS22, RNA in situ) PMID:14681479
- Pcsk5: (TS28, knock-in reporter) PMID:24194600
- Pcx: (TS22, RNA in situ) PMID:14681479
- Pcyt1b: (TS22, RNA in situ) PMID:14681479
- Pcyt2: (TS22, RNA in situ) PMID:14681479
- Pde1a: (TS22, RNA in situ) PMID:14681479
- Pde1b: (TS28, RT-PCR); (TS22, RNA in situ) PMID:14681479
- Pde1c: (TS28, RT-PCR); (TS22, RNA in situ) PMID:14681479
- Pde3b: (TS22, RNA in situ) PMID:14681479
- Pde4a: (TS22, RNA in situ) PMID:14681479
- Pde4d: (TS22, RNA in situ) PMID:14681479
- Pde4dip: (TS22, RNA in situ) PMID:14681479
- Pde5a: (TS22, RNA in situ) PMID:14681479
- Pde6a: (TS27, RT-PCR) PMID:11468275; (TS28, western) PMID:27008858; 1 more
- Pde6b: (TS28, RT-PCR) PMID:11468275; (TS21, RT-PCR) PMID:11468275; 5 more
- Pde6d: (TS22, RNA in situ) PMID:14681479
- Pde6g: (TS27, RT-PCR) PMID:11468275; (TS28, RT-PCR) PMID:11468275
- Pde7a (phosphodiesterase 7A): (TS22, RNA in situ) PMID:14681479
- Pde9a: (TS22, RNA in situ) PMID:14681479; (TS22, RNA in situ) PMID:12466854; 2 more
- Pdgfa: (TS20, immunohistochemistry) PMID:7649812; (TS28, RT-PCR)
- Pdgfc: (TS20, RNA in situ) PMID:10960785; (TS20, RNA in situ) PMID:11744381
- Pdgfra (platelet derived growth factor receptor, alpha polypeptide): (TS22, RNA in situ) PMID:14681479
- Pdgfrb: (TS28, knock-in reporter) PMID:24194600
- Pdha1: (TS22, RNA in situ) PMID:14681479
- Pdhx: (TS22, RNA in situ) PMID:14681479
- Pdia3: (TS28, RT-PCR)
- Pdk1: (TS28, knock-in reporter) PMID:24194600; (TS22, RNA in situ) PMID:14681479
- Pdk3: (TS22, RNA in situ) PMID:14681479
- Pdlim1: (TS19, RNA in situ) PMID:20059953; (TS19, RNA in situ) PMID:24146773; 4 more
- Pdlim4: (TS19, RNA in situ) PMID:20059953; (TS19, RNA in situ) PMID:24146773
- Pdpn: (TS28, knock-in reporter) PMID:24194600
- Pds5a: (TS22, RNA in situ) PMID:14681479
- Pds5b: (TS22, RNA in situ) PMID:14681479
- Pdx1 (pancreatic and duodenal homeobox 1): (TS17, RNA in situ) PMID:20059953
- Pdxk: (TS22, RNA in situ) PMID:14681479; (TS28, RT-PCR) PMID:12466854; 1 more
- Pdxp: (TS22, RNA in situ) PMID:14681479
- Pea15a: (TS28, western) PMID:7861130
- Pecam1: (TS19, immunohistochemistry) PMID:8980224
- Peg10 (paternally expressed 10): (TS28, RT-PCR) PMID:15716091; (TS22, RT-PCR) PMID:15716091
- Peg12: (TS19, RNA in situ) PMID:10534617
- Peg3: (TS19, RNA in situ) PMID:24146773; (TS19, RNA in situ) PMID:20059953; 4 more
- Peli1: (TS28, knock-in reporter) PMID:24194600
- Peli3: (TS28, knock-in reporter) PMID:24194600
- Penk: (TS23, RNA in situ) PMID:31638440; (TS28, RT-PCR); 1 more
- Pepd: (TS28, RT-PCR)
- Per2: (TS22, RNA in situ) PMID:14681479
- Pex14 (peroxisomal biogenesis factor 14): (TS22, RNA in situ) PMID:14681479
- Pex26 (peroxisomal biogenesis factor 26): (TS28, knock-in reporter) PMID:24194600
- Pfdn6: (TS28, knock-in reporter) PMID:24194600
- Pfkfb2: (TS22, RNA in situ) PMID:14681479
- Pfkfb3: (TS22, RNA in situ) PMID:14681479
- Pfkfb4: (TS28, knock-in reporter) PMID:24194600; (TS22, RNA in situ) PMID:14681479
- Pfkl: (TS28, RT-PCR) PMID:12466854; (TS17, RNA in situ) PMID:12466854; 2 more
- Pfkm: (TS22, RNA in situ) PMID:14681479
- Pfkp: (TS22, RNA in situ) PMID:14681479
- Pgam1: (TS22, RNA in situ) PMID:14681479
- Pgam2: (TS22, RNA in situ) PMID:14681479
- Pgap2: (TS15, knock-in reporter) PMID:31232685; (TS22, knock-in reporter) PMID:31232685; 1 more
- Pgk1: (TS22, RNA in situ) PMID:14681479; (TS23, western) PMID:18228199; 1 more
- Pglyrp3: (TS28, RT-PCR) PMID:15177568
- Pglyrp4 (peptidoglycan recognition protein 4): (TS28, RT-PCR) PMID:15177568
- Pgm2l1: (TS22, RNA in situ) PMID:14681479
- Pgrmc1: (TS22, RNA in situ) PMID:14681479
- Phc1: (TS22, RNA in situ) PMID:14681479
- Phc3 (polyhomeotic 3): (TS28, knock-in reporter) PMID:24194600
- Phf14: (TS28, northern) PMID:22730381
- Phf19: (TS17, RNA in situ) PMID:20059953; (TS15, RNA in situ) PMID:20059953
- Phf2: (TS22, RNA in situ) PMID:14681479
- Phgdh (3-phosphoglycerate dehydrogenase): (TS22, RNA in situ) PMID:14681479
- Phkg2: (TS28, knock-in reporter) PMID:24194600
- Phpt1: (TS22, RNA in situ) PMID:14681479; (TS28, knock-in reporter) PMID:24194600
- Phtf1: (TS17, RNA in situ) PMID:20059953; (TS28, knock-in reporter) PMID:24194600; 1 more
- Pi4k2a (phosphatidylinositol 4-kinase type 2 alpha): (TS22, RNA in situ) PMID:14681479
- Pi4ka: (TS22, RNA in situ) PMID:14681479
- Pias1 (protein inhibitor of activated STAT 1): (TS17, RNA in situ) PMID:20059953
- Pias3: (TS19, RNA in situ) PMID:20059953
- Pias4: (TS19, RNA in situ) PMID:10854042
- Pibf1: (TS28, knock-in reporter) PMID:24194600
- Pigc: (TS22, RNA in situ) PMID:14681479
- Pigh: (TS28, knock-in reporter) PMID:24194600
- Pigk: (TS22, RNA in situ) PMID:14681479
- Pigm: (TS28, knock-in reporter) PMID:24194600
- Pigp: (TS17, RNA in situ) PMID:12466854; (TS22, RNA in situ) PMID:14681479; 1 more
- Pigq: (TS22, RNA in situ) PMID:14681479
- Pigs: (TS22, RNA in situ) PMID:14681479
- Pigv (phosphatidylinositol glycan anchor biosynthesis, class V): (TS22, RNA in situ) PMID:14681479
- Pik3c2b: (TS22, RNA in situ) PMID:14681479
- Pik3ca: (TS22, RNA in situ) PMID:14681479
- Pik3cd: (TS22, RNA in situ) PMID:14681479
- Pik3r1: (TS22, RNA in situ) PMID:14681479
- Pik3r3: (TS22, RNA in situ) PMID:14681479
- Pimreg: (TS19, RNA in situ) PMID:19383357; (TS17, RNA in situ) PMID:19383357
- Pink1: (TS22, RNA in situ) PMID:14681479; (TS28, knock-in reporter) PMID:24194600
- Pip4k2b: (TS22, RNA in situ) PMID:14681479
- Pip4k2c: (TS28, knock-in reporter) PMID:24194600
- Pip5k1a: (TS22, RNA in situ) PMID:14681479
- Pip5k1c: (TS28, knock-in reporter) PMID:24194600; (TS22, RNA in situ) PMID:14681479
- Pisd: (TS22, RNA in situ) PMID:14681479
- Pitpnm1: (TS25, RNA in situ) PMID:9817915; (TS17, RNA in situ) PMID:9817915; 1 more
- Pitrm1: (TS28, RT-PCR) PMID:19877269
- Pitx1: (TS22, RNA in situ) PMID:14681479; (TS23, RNA in situ) PMID:21267068
- Pitx2 (paired-like homeodomain transcription factor 2): (TS17, RNA in situ) PMID:11493526; (TS17, RNA in situ) PMID:9539779; 11 more
- Pitx3: (TS28, RT-PCR) PMID:10861284; (TS19, RNA in situ) PMID:20059953; 6 more
- Pkd1: (TS28, knock-in reporter) PMID:24194600
- Pkia: (TS22, RNA in situ) PMID:14681479; (TS28, RT-PCR)
- Pkib: (TS28, RT-PCR)
- Pklr: (TS22, RNA in situ) PMID:14681479
- Pkm: (TS22, RNA in situ) PMID:14681479
- Pkn1 (protein kinase N1): (TS28, knock-in reporter) PMID:24194600
- Pknox1: (TS14, immunohistochemistry) PMID:20413611; (TS22, RNA in situ) PMID:12466854; 3 more
- Pkp1: (TS22, RT-PCR) PMID:27015268
- Pkp4: (TS28, knock-in reporter) PMID:24194600
- Pla2g12a (phospholipase A2, group XIIA): (TS22, RNA in situ) PMID:14681479
- Pla2g15: (TS22, RNA in situ) PMID:14681479
- Pla2g2c: (TS28, RT-PCR)
- Pla2g4b: (TS28, knock-in reporter) PMID:24194600
- Pla2g4e: (TS22, RNA in situ) PMID:14681479
- Pla2g7: (TS22, RNA in situ) PMID:14681479
- Plat: (TS27, western) PMID:15978259; (TS28, knock-in reporter) PMID:24194600
- Plcb1: (TS22, RNA in situ) PMID:14681479; (TS28, RT-PCR)
- Plcb3: (TS22, RNA in situ) PMID:14681479
- Plcb4: (TS22, RNA in situ) PMID:14681479; (TS28, knock-in reporter) PMID:24194600
- Plcd1: (TS22, RNA in situ) PMID:14681479
- Plcd3: (TS22, RNA in situ) PMID:14681479
- Plcg1: (TS28, RT-PCR); (TS22, RNA in situ) PMID:14681479
- Plcg2: (TS22, RNA in situ) PMID:14681479
- Plcl2: (TS22, RNA in situ) PMID:14681479
- Pld1: (TS22, RNA in situ) PMID:14681479
- Pld3: (TS22, RNA in situ) PMID:14681479
- Plekha3: (TS28, knock-in reporter) PMID:24194600
- Plekha8: (TS28, knock-in reporter) PMID:24194600
- Plet1: (TS28, RT-PCR) PMID:27914912
- Plk2: (TS22, RNA in situ) PMID:14681479
- Plk4: (TS28, RT-PCR)
- Plk5: (TS28, western) PMID:21245385; (TS28, northern) PMID:21245385; 1 more
- Plod1: (TS21, RT-PCR) PMID:11157981
- Plod2 (procollagen lysine, 2-oxoglutarate 5-dioxygenase 2): (TS21, RT-PCR) PMID:11157981
- Plpp1: (TS22, RNA in situ) PMID:14681479
- Plpp3: (TS28, knock-in reporter) PMID:24194600
- Plpp6: (TS28, knock-in reporter) PMID:24194600
- Plxna3: (TS22, RNA in situ) PMID:14681479
- Plxnb1: (TS22, RNA in situ) PMID:14681479
- Plxnb2: (TS22, RNA in situ) PMID:14681479
- Plxnc1: (TS22, RNA in situ) PMID:14681479
- Pmel: (TS19, RNA in situ) PMID:19493314; (TS22, RNA in situ) PMID:14681479
- Pml: (TS28, RT-PCR)
- Pmp22: (TS24, RNA in situ) PMID:8847735
- Pms1: (TS28, knock-in reporter) PMID:24194600
- Pnck: (TS22, RNA in situ) PMID:14681479
- Pnn: (TS28, knock-in reporter) PMID:24194600
- Pnoc (prepronociceptin): (TS28, RT-PCR)
- Pnp (purine-nucleoside phosphorylase): (TS22, RNA in situ) PMID:14681479
- Pnpo (pyridoxine 5'-phosphate oxidase): (TS22, RNA in situ) PMID:14681479
- Pnrc1: (TS22, RNA in situ) PMID:14681479
- Podxl (podocalyxin-like): (TS22, RNA in situ) PMID:14681479
- Podxl2: (TS28, knock-in reporter) PMID:24194600
- Pofut2 (protein O-fucosyltransferase 2): (TS17, RNA in situ) PMID:12466854; (TS28, RT-PCR) PMID:12466854; 2 more
- Pola2: (TS22, RNA in situ) PMID:14681479
- Pold1: (TS22, RNA in situ) PMID:14681479
- Pold2: (TS28, knock-in reporter) PMID:24194600
- Pold3: (TS22, RNA in situ) PMID:14681479
- Polr1d: (TS22, RNA in situ) PMID:14681479
- Polr1e: (TS22, RNA in situ) PMID:14681479
- Polr2b: (TS22, RNA in situ) PMID:14681479
- Polr2e: (TS22, RNA in situ) PMID:14681479
- Polr2l: (TS22, RNA in situ) PMID:14681479
- Polr3d: (TS22, RNA in situ) PMID:14681479
- Polr3gl: (TS22, RNA in situ) PMID:14681479
- Polr3h: (TS22, RNA in situ) PMID:14681479
- Polr3k: (TS22, RNA in situ) PMID:14681479
- Pomgnt2: (TS22, RNA in situ) PMID:22958903
- Pomt1: (TS20, RNA in situ) PMID:17456771; (TS21, immunohistochemistry) PMID:17456771; 2 more
- Pomt2: (TS17, RNA in situ) PMID:18490429
- Pon1: (TS28, RT-PCR)
- Pon2: (TS28, knock-in reporter) PMID:24194600; (TS28, RT-PCR)
- Pon3 (paraoxonase 3): (TS28, RT-PCR)
- Por: (TS22, RNA in situ) PMID:14681479
- Pou1f1 (POU domain, class 1, transcription factor 1): (TS17, RNA in situ) PMID:20059953
- Pou2af1: (TS28, RT-PCR)
- Pou2f2 (POU domain, class 2, transcription factor 2): (TS19, RNA in situ) PMID:20059953; (TS19, RNA in situ) PMID:24146773
- Pou3f1: (TS22, RNA in situ) PMID:14681479
- Pou3f2: (TS22, RNA in situ) PMID:14681479
- Pou4f1: (TS27, RNase protection) PMID:7904822; (TS25, RNase protection) PMID:7904822; 1 more
- Pou4f2: (TS28, RNase protection) PMID:7904822; (TS27, RNase protection) PMID:7904822; 1 more
- Pou5f1: (TS26, RT-PCR) PMID:18765667; (TS17, RT-PCR) PMID:18765667; 3 more
- Ppa1: (TS22, RNA in situ) PMID:14681479
- Ppard: (TS28, RT-PCR)
- Pparg: (TS28, RT-PCR) PMID:23840343; (TS19, RNA in situ) PMID:20059953; 1 more
- Ppargc1a: (TS19, RNA in situ) PMID:20059953; (TS17, RNA in situ) PMID:20059953
- Ppfibp2: (TS28, RT-PCR) PMID:9199242
- Pphln1: (TS19, immunohistochemistry) PMID:19621438; (TS19, knock-in reporter) PMID:19621438
- Ppip5k2: (TS28, knock-in reporter) PMID:24194600
- Ppm1f (protein phosphatase 1F (PP2C domain containing)): (TS28, RT-PCR)
- Ppm1g: (TS28, RT-PCR)
- Ppox: (TS28, RT-PCR)
- Ppp1r14b: (TS25, RNA in situ) PMID:8670283
- Ppp1r16b: (TS28, northern) PMID:12638124
- Ppp1r1a: (TS17, immunohistochemistry) PMID:10960791; (TS19, immunohistochemistry) PMID:10960791; 2 more
- Ppp1r26 (protein phosphatase 1, regulatory subunit 26): (TS28, knock-in reporter) PMID:24194600
- Ppp1r35: (TS28, knock-in reporter) PMID:24194600
- Ppp1r9b (protein phosphatase 1, regulatory subunit 9B): (TS28, knock-in reporter) PMID:24194600
- Ppp2ca: (TS22, RNA in situ) PMID:14681479
- Ppp2r1a: (TS22, RNA in situ) PMID:14681479
- Ppp6r2: (TS28, knock-in reporter) PMID:24194600
- Ppt1: (TS22, RNA in situ) PMID:14681479
- Ppt2: (TS28, knock-in reporter) PMID:24194600
- Pqbp1: (TS23, RNA in situ) PMID:16190883
- Prc1: (TS22, RNA in situ) PMID:14681479
- Prdm15: (TS28, RT-PCR) PMID:12466854
- Prdm16: (TS19, RNA in situ) PMID:20059953
- Prdm4: (TS28, knock-in reporter) PMID:24194600
- Prdm9: (TS21, immunohistochemistry) PMID:32000999
- Prdx1: (TS22, RNA in situ) PMID:14681479
- Prdx2: (TS22, RNA in situ) PMID:14681479; (TS28, RT-PCR)
- Prdx3: (TS22, RNA in situ) PMID:14681479; (TS28, RT-PCR)
- Prelid2: (TS15, RNA in situ) PMID:19847657; (TS17, RNA in situ) PMID:19847657
- Prelp: (TS28, knock-in reporter) PMID:24194600
- Prickle1: (TS20, RNA in situ) PMID:14516664
- Prim1: (TS22, RNA in situ) PMID:14681479
- Prim2: (TS22, RNA in situ) PMID:14681479
- Prkaa2 (protein kinase, AMP-activated, alpha 2 catalytic subunit): (TS28, knock-in reporter) PMID:24194600
- Prkab1: (TS28, knock-in reporter) PMID:24194600; (TS20, knock-in reporter) PMID:24194600
- Prkab2: (TS28, knock-in reporter) PMID:24194600
- Prkaca: (TS22, RNA in situ) PMID:14681479; (TS28, RT-PCR)
- Prkacb: (TS28, RT-PCR)
- Prkag2: (TS22, RNA in situ) PMID:14681479
- Prkar1b: (TS22, RNA in situ) PMID:14681479; (TS28, RT-PCR)
- Prkar2a: (TS28, RT-PCR)
- Prkca: (TS28, RT-PCR)
- Prkcd (protein kinase C, delta): (TS28, RT-PCR)
- Prkcg: (TS28, RT-PCR)
- Prkch: (TS28, RT-PCR); (TS28, knock-in reporter) PMID:24194600
- Prkci: (TS24, RNA in situ) PMID:16931174
- Prkcq: (TS28, knock-in reporter) PMID:24194600; (TS28, RT-PCR)
- Prkcsh: (TS28, knock-in reporter) PMID:24194600
- Prkcz: (TS24, RNA in situ) PMID:16931174; (TS28, RT-PCR); 1 more
- Prkd1: (TS28, RT-PCR)
- Prlr: (TS28, RT-PCR)
- Prmt1: (TS15, knock-in reporter) PMID:10848611
- Prmt2: (TS28, RT-PCR) PMID:12466854; (TS17, RNA in situ) PMID:12466854; 2 more
- Prnp: (TS26, immunohistochemistry) PMID:21083616
- Prodh2: (TS22, RNA in situ) PMID:14681479
- Prokr1 (prokineticin receptor 1): (TS28, knock-in reporter) PMID:24194600
- Prom1: (TS16, immunohistochemistry) PMID:10587575; (TS28, western) PMID:10587575
- Prox1: (TS25, RT-PCR) PMID:10603348; (TS20, RNA in situ) PMID:18385072; 7 more
- Prpf18: (TS28, knock-in reporter) PMID:24194600
- Prpf38b: (TS28, knock-in reporter) PMID:24194600
- Prpf40a: (TS22, RNA in situ) PMID:14681479
- Prpf6: (TS28, knock-in reporter) PMID:24194600
- Prph2: (TS28, RT-PCR) PMID:21283520; (TS27, northern) PMID:9330629; 1 more
- Prr15l: (TS28, knock-in reporter) PMID:24194600
- Prrx1: (TS21, RNA in situ) PMID:1360403; (TS19, RNA in situ) PMID:20059953; 4 more
- Prrx2: (TS22, RNA in situ) PMID:14681479
- Prss12: (TS28, RT-PCR)
- Prss22: (TS28, RT-PCR) PMID:14583634
- Prss27: (TS28, RT-PCR) PMID:14583634
- Prss32: (TS28, RT-PCR) PMID:14583634
- Prss33: (TS28, RT-PCR) PMID:14583634
- Prss41: (TS28, RT-PCR) PMID:14583634
- Prss56 (serine protease 56): (TS27, RT-PCR) PMID:21397065; (TS25, RT-PCR) PMID:21397065
- Prss8: (TS28, RT-PCR) PMID:20152175
- Prtg: (TS13, RNA in situ) PMID:16881056
- Prune1: (TS28, knock-in reporter) PMID:24194600
- Prune2: (TS22, RNA in situ) PMID:14681479
- Psap: (TS23, immunohistochemistry) PMID:15469878; (TS28, RT-PCR) PMID:15469878; 5 more
- Psat1: (TS22, RNA in situ) PMID:14681479
- Psd: (TS28, RT-PCR) PMID:16707115
- Psd2: (TS28, RT-PCR) PMID:16707115
- Psd3: (TS28, RT-PCR) PMID:16707115
- Psd4: (TS28, RT-PCR) PMID:16707115
- Psen1: (TS28, knock-in reporter) PMID:24194600; (TS28, RT-PCR)
- Pskh1: (TS28, knock-in reporter) PMID:24194600
- Psmc1: (TS28, RT-PCR)
- Psmc3: (TS22, RNA in situ) PMID:14681479
- Psme1: (TS28, knock-in reporter) PMID:24194600
- Psmf1: (TS28, knock-in reporter) PMID:24194600; (TS20, knock-in reporter) PMID:24194600
- Psmg1: (TS22, RNA in situ) PMID:12466854; (TS28, RT-PCR) PMID:12466854; 1 more
- Ptbp2: (TS22, RNA in situ) PMID:14681479
- Ptcd3: (TS28, knock-in reporter) PMID:24194600
- Ptch1: (TS20, RNA in situ) PMID:31638440
- Ptch2: (TS28, RT-PCR); (TS23, RNA in situ) PMID:34353359
- Ptdss1: (TS22, RNA in situ) PMID:14681479
- Ptf1a: (TS15, RNA in situ) PMID:20059953
- Ptgdr: (TS28, RT-PCR)
- Ptgds: (TS22, RNA in situ) PMID:14681479
- Ptger1 (prostaglandin E receptor 1 (subtype EP1)): (TS28, RT-PCR)
- Ptger2: (TS28, RT-PCR)
- Ptger3: (TS28, RT-PCR)
- Ptges2: (TS15, RNA in situ) PMID:20059953
- Ptgir: (TS28, RT-PCR)
- Ptgs1: (TS22, RNA in situ) PMID:14681479
- Ptk2: (TS28, RT-PCR)
- Ptk7: (TS20, RNA in situ) PMID:15019986
- Ptma: (TS28, knock-in reporter) PMID:24194600
- Ptms: (TS28, knock-in reporter) PMID:24194600
- Ptn: (TS28, RT-PCR)
- Ptpdc1: (TS28, knock-in reporter) PMID:24194600
- Ptpmt1: (TS28, RT-PCR) PMID:15247229
- Ptpn11: (TS28, RT-PCR)
- Ptpn14: (TS28, knock-in reporter) PMID:24194600
- Ptpn18: (TS28, RT-PCR)
- Ptpn4: (TS28, RT-PCR) PMID:19107198
- Ptprd: (TS28, western) PMID:27026654; (TS22, RNA in situ) PMID:14681479
- Ptprj: (TS19, RNA in situ) PMID:9823776
- Ptprm: (TS22, RNA in situ) PMID:14681479
- Ptpro (protein tyrosine phosphatase receptor type O): (TS28, RT-PCR)
- Ptprs: (TS28, knock-in reporter) PMID:24194600
- Ptprt: (TS22, RNA in situ) PMID:14681479
- Ptpru: (TS28, knock-in reporter) PMID:24194600; (TS22, RNA in situ) PMID:14681479
- Pts: (TS22, RNA in situ) PMID:14681479; (TS28, knock-in reporter) PMID:24194600
- Pttg1: (TS19, RNA in situ) PMID:20059953
- Pttg1ip: (TS28, RT-PCR) PMID:12466854; (TS17, RNA in situ) PMID:12466854; 2 more
- Pum2: (TS28, knock-in reporter) PMID:24194600
- Pura: (TS22, RNA in situ) PMID:14681479
- Pvalb: (TS28, RT-PCR)
- Pwp2: (TS17, RNA in situ) PMID:12466854; (TS28, RT-PCR) PMID:12466854; 1 more
- Pycr2: (TS22, RNA in situ) PMID:14681479
- Pygl: (TS22, RNA in situ) PMID:14681479
- Pygo2: (TS28, knock-in reporter) PMID:24194600
- Qars1: (TS22, RNA in situ) PMID:14681479
- Qpct: (TS17, RNA in situ) PMID:26447138
- R3hcc1l: (TS28, knock-in reporter) PMID:24194600
- R3hdm1 (R3H domain containing 1): (TS28, knock-in reporter) PMID:24194600
